Organism: Homo sapiens
Source: Harmonizome dataset GO Biological Process Annotations
Set type: biological process
Association: gene-biological process associations from curated gene annotations
Measurement: association by literature curation

Genes (23):
BCL6, CCL19, CD80, CD86, FOXP3, HLX, IL12B, IL12RB1, IL23A, IL23R, IL27, IL4, IL4R, IL6, IRF4, JAK3, MYB, PRKCZ, RARA, RC3H1, RIPK2, SOCS5, TNFSF4

Gene list: regulation of t-helper cell differentiation
Any process that modulates the frequency, rate or extent of T-helper cell differentiation. (Gene Ontology, GO_0045622)
Link: http://amigo.geneontology.org/amigo/term/GO:0045622
